Kinase: BMX (BMX non-receptor tyrosine kinase)
Species: Homo sapiens
Database: KEA3, HIPPIE library
Content: binding partners from HIPPIE

Interacting proteins (50):
APP, ARIH2, BCAR1, BIN1, BMX, BTK, CASP3, CAV1, CC2D1B, CLNK, COPS8, CRK, EGFR, ELOA, ELP1, ERBB2, FADD, FAF1, FAS, FBXO25, GAB1, HDAC1, HSP90AA1, HSP90AB1, HSPA4,
ITK, KDR, KIZ, NOPCHAP1, PAK1, PDCD2L, PIM1, PKM, PRDM1, PTK2, PTPRD, RAP1A, RUFY1, RUFY2, SMARCA2, SRC, STAT1, STAT3, STAT5A, TEC, TNFRSF10C, TNFRSF1B, TP53, USP24, WDR45B
